Gene set: regulation of forward locomotion (GO:0043059)
Species: Caenorhabditis elegans
Database: WormEnrichr library GO Biological Process GeneRIF Predicted zscore
Set type: genes predicted for the term from their co-expression with genes already linked to it

Genes (200):
aat-5, abts-3, acy-1, acy-2, aex-3, aexr-3, amt-3, apt-9, arcp-1, bug-1, C03H5.6, C26D10.6, C34F6.10, cab-1, cah-6, camt-1, ccb-1, cdka-1, ceh-18, cest-19, cha-1, ckr-2, cla-1, clh-2, clip-1,
cpna-5, daf-5, dgk-1, dgk-3, dgk-5, DH11.5, dlk-1, dmsr-1, dmsr-8, dop-2, dop-5, dyc-1, dyn-1, eat-4, egl-10, egl-19, egl-2, egl-21, egl-8, exc-7, exp-2, F10E7.9, F21D12.3, F28E10.1, F32B5.7,
F54G2.1, flp-1, fmil-1, frm-3, frm-8, gar-1, gar-2, gbb-1, gbb-2, gfrl-1, glb-25, glc-3, glr-5, gpa-7, gpcp-1, H10E21.5, H11E01.3, hda-4, hif-1, ida-1, ilcr-1, inx-1, jip-1, jnk-1, jph-1,
K05F1.6, kcc-2, kcnl-1, kcnl-3, kin-1, kin-2, kin-29, klp-4, kvs-3, lec-3, lev-10, lgc-39, lgc-50, lgc-56, lge-1, lim-9, lin-14, lin-2, madd-4, marc-5, mca-3, mec-1, mfsd-6, mgl-2, mgl-3,
mig-39, mpz-1, ncs-2, ncx-4, nep-11, nep-2, nep-21, nep-26, nhr-1, nhr-88, nlg-1, nlp-14, npr-2, nrsn-1, nrx-1, nssp-70, olrn-1, pde-1, pde-3, pde-4, pde-6, pdfr-1, pghm-1, pitp-1, plc-1,
pll-1, prhg-1, ptl-1, ptp-1, ptp-3, qui-1, rab-3, rbf-1, rgs-6, rhgf-1, rimb-1, rpy-1, sad-1, saeg-1, scd-2, seb-3, shl-1, sipa-1, slo-1, slo-2, snt-4, spv-1, srsy-2, sul-2, syd-1,
T12A7.2, T13H5.1, T23F2.2, T28D6.4, T28D6.5, tag-180, tax-6, tbc-16, tbc-8, tmc-1, tom-1, tpa-1, trk-1, trp-2, twk-17, twk-2, tyra-3, ubc-17, unc-1, unc-10, unc-103, unc-104, unc-13, unc-14, unc-16,
unc-18, unc-2, unc-25, unc-31, unc-36, unc-41, unc-43, unc-49, unc-53, unc-58, unc-64, unc-7, unc-73, unc-77, unc-79, unc-80, unc-9, VM106R.1, W05H12.1, xbx-5, Y54G2A.26, Y64G10A.7, ZC581.9, zfh-2, ZK265.7
